Organism: Homo sapiens
Source: Harmonizome dataset GeneSigDB Published Gene Signatures
Set type: PubMedID
Association: gene-PubMedID associations by PubMedID of publication reporting gene signature
Measurement: association by data aggregation

Genes (459):
DENND3 BLVRB PPM1F STARD9 PCGF5 KLHL22 PDK4 TRIM13 BCL11B EPB41 GZMK FOXN3 TTLL3 IRX1 LEMD3 SALL2 GIMAP6 RIPOR2 SPON1 ZCCHC2 KYNU IGLL1 BLNK SSBP3 IFI27
SAP30L RAB27A RASSF8 MMP28 MEOX1 PIK3C2G SH3D19 PTP4A3 CD40 TTN HSPD1 EPHA2 TRPS1 PPAN POP1 MTSS1 SLC14A1 LDLRAD4 MAP10 MYO10 LY9 COL8A1 CDK6 SLC25A37 NEBL
MRC1 MCTP1 LOX OR2W3 TNFRSF1B ZNF331 RAB34 MFAP3 SNCA CEACAM4 EVI2B IL1RAP ADCY6 CD3D CRIM1 EIF2AK1 NCEH1 CNN3 CALD1 IRAK3 CD83 ANKRD50 CASTOR3P ICAM3 STRADB
HACD1 TERF2 JAZF1 CRACDL ANK1 PTPRF SLC39A10 VSIG10 ATP10A KCNH3 IL13RA1 TNFSF10 EMP1 CD27 NFIA TMEM63B CD99 BAALC PECAM1 RIPK1 HBG1 PON2 PRR5 ZDBF2 TMEM218
HCP5 KLF7 PLEKHG1 IGLV3-25 KCNE3 ERN1 NTRK3 AFAP1L2 MYL9 CXCL8 OVGP1 C1orf116 SSBP4 PRRC2C CD58 MAPKAPK3 SWAP70 ITPRID2 TOX ADGRG1 EHMT1 POU4F1 NFIX NRN1 CPNE2
ZEB2 FYN ARHGAP24 HLA-DRB4 SPRED2 IGF1R EMP2 ARHGAP42 TLE4 RIPOR3 MYT1 TNFSF4 HBA1 RCN1 LAMB2 BTNL9 NECTIN1 GLRX5 NUF2 C1orf198 SPARC SELENBP1 THAP10 CEP68 ARMC3
CDC42EP3 SPATS2L RTN1 BNIP3L FKBP8 DDIT3 DCBLD1 GYPA STIM1 CRYZ FPR2 SLC6A8 DPYD STAP1 TRIO IL18BP KLHDC8A SUSD1 SLC2A5 RCN2 CMTM7 SPTA1 ENG AANAT SIK3
BTBD3 RAPGEF5 ZC3H7A DEFB108B CHLSN INPP5D GBP4 HACD4 IRS1 NRP1 RPL11 ZC2HC1A PTPRB HLA-DOB DMTN SOX6 SYTL2 CFH PRDX2 MYO5C CTDSPL GYPB HDAC7 GAS6 SPOP
HBZ ASB13 PYCR1 ROBO3 CGRRF1 GRAMD1C SLC1A5 RAI14 SCHIP1 RBPJ AHSP C4A KLF8 NUP85 ANKRD28 LRRC14 TRGC1 F2R ARHGAP8 ISCA1 IGLC3 RGS7BP EFEMP2 TRAM2 GCC2
ZC3H6 ABCC13 HAO1 CCN2 IRF7 NRF1 DGKH B4GALT1 SOCS2 HBS1L HLA-DRB1 SLC7A5 NPDC1 EBNA1BP2 PAWR NLGN2 STON2 LATS2 CNOT6L CD200 CKLF GRM5 GRAP2 ALDH1A1 BACE1
GREM1 NADK FOXP1 PKIG HBBP1 RHOC SLC25A39 BCL6B HMGCS1 DTX1 LDOC1 TJP2 LCP2 JPH4 DACT3 NEAT1 ADAMTS6 STX12 ECEL1 AMH ARFGAP3 AQP1 ATP11A EPS8 CFAP95
HBG2 TPPP3 ITGBL1 FAM241A LIMD1 PSMA1 CCDC27 ARAP2 PDLIM5 PRR5L PTPN14 PSTPIP2 GPC5 SLC38A1 SSX2IP ABCA1 TNS1 LILRB3 WNT9A PRKCH NEMF NRBP1 MYBL2 KLF12 RBM47
SLC6A10P GIMAP4 LIMCH1 HLA-DQA1 CYYR1 SEPTIN11 SETD5 KIAA0232 MUC4 CHFR TIPE2 BTBD6 BMPR1B ACSL6 ZSWIM6 MAPRE2 TENT5C PDE1B HLA-DRB5 SYT11 PBX1 SEMA6A CSMD1 FARP1 MS4A6A
MAST4 SEC14L3 UACA MRPS28 DIPK1B ETV6 SLC16A3 JAM2 SLC45A3 CAND1 NHERF2 NEDD4 DNM2 TBX2 CA1 RASGRP1 FECH RASAL1 DUSP26 GBP2 TOX2 TSC22D1 CADM1 CAST ALAS2
NHERF1 XBP1 GAB1 ZEB1 IWS1 VCAN DPEP1 NUCB2 PDCD6 CTHRC1 OSBP2 ADIPOR1 ANXA4 MAN1A1 HK1 ARHGAP27 CASP12 SLC35D2 ABL1 MICAL2 PPP2R5C ROBO4 NEURL1B NT5E PRIMA1
FAM78A AFF3 IL2RA ICA1 RNF180 CA2 LHCGR THEMIS2 CHN2 MYO1B PBX3 CRADD TTYH2 CTNND1 RUFY3 HLA-DPA1 ADGRF1 PSD3 ADD2 HBE1 OSBPL3 MMRN1 DCAF12 ITGA5 SLC44A1
EPB42 PKM TENM4 FBXO33 ACCS HLA-DQB1 PLAU NIBAN1 PRELID3A FBXL17 CAB39L GNB4 CIITA FZD6 SERPINB9 ASNS SUN2 UBXN8 RALB GPA33 TMEM164 RHOB FBXW7 LRCH1 RAB21
CFAP69 HMBS NEXMIF ID3 MED11 BRWD1 OTUB2 TNFSF13 CNKSR3 DRAXIN IPO11 MLKL NRXN3 IL15 ERG HBB HLA-DOA KLK5 NF1 MYLK CTBP2 SH3BP5 RPRD1B TRA2A PAQR9
ZNF184 CCN3 ANTXR2 BPNT2 GPLD1 COL6A3 CKAP2L BBOF1 BPGM

Set: 17312329-SuppTable2
Study: PMID:17312329
Link: http://genesigdb.org/genesigdb/signaturedetail.jsp?signatureId=17312329-SuppTable2
